# double-strand break repair via nonhomologous end joining

Organism: Drosophila melanogaster
Source: Gene Ontology annotations
Aspect: biological process
Evidence codes: IBA biological aspect of ancestor; IEA electronic annotation; IGI genetic interaction; IMP mutant phenotype

The repair of a double-strand break in DNA in which the two broken ends are rejoined with little or no sequence complementarity. Information at the DNA ends may be lost due to the modification of broken DNA ends. This term covers instances of separate pathways, called classical (or canonical) and alternative nonhomologous end joining (C-NHEJ and A-NHEJ). These in turn may further branch into sub-pathways, but evidence is still unclear.

Genes annotated directly (5):
- XRCC1 (XRCC1): involved in, IEA
- DNAlig4 (DNA ligase 4): involved in, IMP PMID:17660539; IMP PMID:19064913; IMP PMID:27849606; IBA
- Irbp (Inverted repeat-binding protein): involved in, IMP PMID:15184650; IEA; IBA
- Blm (Bloom syndrome helicase): involved in, IGI with Irbp PMID:15184650; IGI with Ku80 PMID:15184650
- Ku80 (Ku80): involved in, IMP PMID:15184650; IEA; IBA

Genes annotated directly: involved in, IBA (4):
- CG3448 (uncharacterized protein)
- mre11 (meiotic recombination 11)
- PNKP (Polynucleotide kinase 3'-phosphatase)
- Snm1 (Snm1)

Further genes annotated to more specific terms (2):
- CG11986 (uncharacterized protein)
- PolQ (DNA polymerase theta)

Identifier: GO:0006303
Synonyms: NHEJ
Parent terms: is a double-strand break repair
Child terms with annotated genes: double-strand break repair via alternative nonhomologous end joining (2)
